microRNA set: Fign
Species: Mus musculus
Database: miEAA, NPInter mature

microRNAs (10):
mmu-miR-98-5p mmu-miR-429-3p mmu-miR-200b-3p mmu-miR-379-3p mmu-miR-1961 mmu-miR-200c-3p mmu-miR-151-3p mmu-miR-26a-5p mmu-miR-1193-3p mmu-miR-26b-3p
